GO term: diphthine methylesterase activity
Species: Arabidopsis thaliana
Database: Gene Ontology annotations
Description: Catalysis of the reaction: diphthine methyl ester + H2O = diphthine + H+ + methanol.
Identifier: GO:0061685
Parent terms: is a carboxylic ester hydrolase activity
Aspect: molecular function
Evidence codes: IEA electronic annotation

Genes annotated directly (1):
- AT5G63010 (Transducin/WD40 repeat-like superfamily protein): enables, IEA
